# Cystinosis

Organism: Homo sapiens
Source: Enrichr library Rare Diseases GeneRIF Gene Lists
Set type: genes associated with a disease
Resource: https://www.ncbi.nlm.nih.gov/gene/about-generif

Genes (16):
- KDELR1 (KDEL endoplasmic reticulum protein retention receptor 1)
- RAB27A (RAB27A, member RAS oncogene family)
- IGF2R (insulin like growth factor 2 receptor)
- GH1 (growth hormone 1)
- SQSTM1 (sequestosome 1)
- OPLAH (5-oxoprolinase, ATP-hydrolysing)
- SHPK (sedoheptulokinase)
- CASP4 (caspase 4)
- TFEB (transcription factor EB)
- CLU (clusterin)
- MPDU1 (mannose-P-dolichol utilization defect 1)
- GSS (glutathione synthetase)
- GALT (galactose-1-phosphate uridylyltransferase)
- CTNS (cystinosin, lysosomal cystine transporter)
- SLC66A1 (solute carrier family 66 member 1)
- TRPV1 (transient receptor potential cation channel subfamily V member 1)
